Organism: Sus scrofa
Source: Gene Ontology annotations
Aspect: biological process
Evidence codes: IBA biological aspect of ancestor; IEA electronic annotation

Genes annotated directly (2):
- CHRNA9 (cholinergic receptor nicotinic alpha 9 subunit): involved in, IBA; IEA
- CHRNA10 (cholinergic receptor nicotinic alpha 10 subunit): involved in, IBA; IEA

Genes annotated directly: involved in, IBA (12):
CHRNA1, CHRNA2, CHRNA3, CHRNA4, CHRNA5, CHRNA6, CHRNB1, CHRNB2, CHRNB3, CHRND, CHRNG, LOC100512810

Genes annotated directly: involved in, IEA (4):
- ASIC3 (acid sensing ion channel subunit 3)
- P2RX4 (purinergic receptor P2X 4)
- P2RX7 (purinergic receptor P2X 7)
- SCN3B (sodium voltage-gated channel beta subunit 3)

Further genes annotated to more specific terms (24):
CACNA1D CACNA1G ATP5IF1 SCN2B SCN5A SCN3A SCN11A SCN1B HCN4 CACNA1F CACNA2D1 TRPM4 SCN4B SCN9A SCN2A SCN8A SCN4A SCN10A CACNA1C YWHAH CACNA1A CACNA1I CACNA1B KCNH2

GO term: membrane depolarization
The process in which membrane potential decreases with respect to its steady-state potential, usually from negative potential to a more positive potential. For example, the initial depolarization during the rising phase of an action potential is in the direction from the negative steady-state resting potential towards the positive membrane potential that will be the peak of the action potential.
Identifier: GO:0051899
Parent terms: is a regulation of membrane potential
Child terms with annotated genes: mitochondrial depolarization (1); membrane depolarization during action potential (24)
